GO term: deNEDDylase activity
Species: Caenorhabditis elegans
Database: Gene Ontology annotations
Description: An isopeptidase activity that cleaves NEDD8 from a target protein to which it is conjugated.
Identifier: GO:0019784
Synonyms: NEDD8-specific protease activity
Parent terms: is a ubiquitin-like protein peptidase activity
Aspect: molecular function
Evidence codes: IBA biological aspect of ancestor; IDA direct assay; IEA electronic annotation

Genes annotated directly (5):
- ulp-3 (Ubiquitin-like protease family profile domain-containing protein): enables, IEA; IBA
- ubh-1 (Ubiquitin carboxyl-terminal hydrolase): enables, IDA PMID:32371398
- ubh-3 (Ubiquitin carboxyl-terminal hydrolase): enables, IDA PMID:32371398
- csn-5 (COP9 signalosome complex subunit 5): enables, IBA
- ubh-2 (Ubiquitin carboxyl-terminal hydrolase): enables, IDA PMID:32371398
